Organism: Homo sapiens
Source: DGIdb

Targets (5):
- ADORA1 (adenosine A1 receptor): inhibitor; GuideToPharmacology
- ADORA2A (adenosine A2a receptor): inhibitor; GuideToPharmacology
- ADORA2B (adenosine A2b receptor): inhibitor; GuideToPharmacology
- ADORA3 (adenosine A3 receptor): inhibitor; GuideToPharmacology
- CYP3A4 (cytochrome P450 family 3 subfamily A member 4): DTC

Compound: 4-{2-[(7-AMINO-2-FURAN-2-YL[1,2,4]TRIAZOLO[1,5-A][1,3,5]TRIAZIN-5-YL)AMINO]ETHYL}PHENOL
